microRNA set: GABPB1-AS1
Species: Homo sapiens
Database: miEAA, NPInter mature

microRNAs (2):
hsa-miR-299-3p hsa-miR-382-5p
